methylenetetrahydrofolate reductase [NAD(P)H] activity
Rattus norvegicus, Gene Ontology annotations

Catalysis of the reaction: (6S)-5-methyl-5,6,7,8-tetrahydrofolate + NAD(P)+ = (6R)-5,10-methylene-5,6,7,8-tetrahydrofolate + NAD(P)H + H+.

Identifier: GO:0004489
Synonyms: 5,10-methylenetetrahydrofolate reductase (FADH) activity; 5,10-methylenetetrahydrofolate reductase (FADH2) activity
Parent terms: is a oxidoreductase activity, acting on the CH-NH group of donors, NAD or NADP as acceptor
Child terms with annotated genes: methylenetetrahydrofolate reductase (NADPH) activity (1)
Aspect: molecular function
Evidence codes: IEA electronic annotation; ISO sequence orthology

Genes annotated directly (1):
- Mthfr (methylenetetrahydrofolate reductase): enables, IEA; ISO
